Patchy demyelination of subcortical white matter
Homo sapiens, Human Phenotype Ontology gene annotations

Patchy loss of myelin from nerve fibers in the central nervous system.

Identifier: HP:0002545
Parent terms: is a CNS demyelination

Genes with this phenotype in their diseases (3):
- ERCC1 (ERCC excision repair 1, endonuclease non-catalytic subunit): Cockayne syndrome type 2 (ORPHA:90322, very frequent)
- ERCC6 (ERCC excision repair 6, chromatin remodeling factor): Cockayne syndrome type 2 (OMIM:133540); Cockayne syndrome type 2 (ORPHA:90322, very frequent)
- ERCC8 (ERCC excision repair 8, CSA ubiquitin ligase complex subunit): Cockayne syndrome type 1 (OMIM:216400); Cockayne syndrome type 2 (ORPHA:90322, very frequent)
